# BBS5

Organism: Homo sapiens
Source: miEAA, miRTarBase mature

microRNAs (62):
hsa-miR-1207-5p, hsa-miR-1224-3p, hsa-miR-1285-3p, hsa-miR-1306-5p, hsa-miR-1321, hsa-miR-138-1-3p, hsa-miR-150-5p, hsa-miR-1827, hsa-miR-2116-3p, hsa-miR-2355-5p, hsa-miR-3184-3p, hsa-miR-3187-5p, hsa-miR-3618, hsa-miR-3646, hsa-miR-3662, hsa-miR-3663-3p, hsa-miR-3679-3p, hsa-miR-3929, hsa-miR-4252, hsa-miR-4269, hsa-miR-4270, hsa-miR-4286, hsa-miR-4441, hsa-miR-4446-5p, hsa-miR-4478,
hsa-miR-455-3p, hsa-miR-4649-3p, hsa-miR-4698, hsa-miR-4713-5p, hsa-miR-4722-5p, hsa-miR-4739, hsa-miR-4742-5p, hsa-miR-4756-5p, hsa-miR-4763-3p, hsa-miR-4768-3p, hsa-miR-4793-3p, hsa-miR-508-5p, hsa-miR-513c-5p, hsa-miR-514b-5p, hsa-miR-5189-5p, hsa-miR-532-3p, hsa-miR-589-3p, hsa-miR-593-5p, hsa-miR-612, hsa-miR-627-3p, hsa-miR-6499-3p, hsa-miR-6512-3p, hsa-miR-6516-5p, hsa-miR-661, hsa-miR-6715b-5p,
hsa-miR-6720-5p, hsa-miR-6734-3p, hsa-miR-6754-5p, hsa-miR-6777-3p, hsa-miR-6849-3p, hsa-miR-6860, hsa-miR-7160-5p, hsa-miR-766-3p, hsa-miR-767-5p, hsa-miR-7703, hsa-miR-934, hsa-miR-939-3p
